GOBP_L_LYSINE_CATABOLIC_PROCESS
Mus musculus, MSigDB 2026.2.Mm, GO biological process

L-lysine catabolic process

Exact source: GO:0019477

Members (10):
- Dld (dihydrolipoamide dehydrogenase)
- Aass (aminoadipate-semialdehyde synthase)
- Aldh7a1 (aldehyde dehydrogenase family 7, member A1)
- Gcdh (glutaryl-Coenzyme A dehydrogenase)
- Echs1 (enoyl Coenzyme A hydratase, short chain, 1, mitochondrial)
- Pipox (pipecolic acid oxidase)
- Dhtkd1 (dehydrogenase E1 and transketolase domain containing 1)
- Crym (crystallin, mu)
- Dlst (dihydrolipoamide S-succinyltransferase)
- Aadat (aminoadipate aminotransferase)
